# risperidone

Organism: Homo sapiens
Source: DSigDB
Evidence: approved drug, PubChem bioassay activity

Targets (27):
- ADRA1A (adrenoceptor alpha 1A): Ki 0.0028 uM
- ADRA1D (adrenoceptor alpha 1D): IC50 0.01 uM
- ADRA2A (adrenoceptor alpha 2A): IC50 0.00967 uM; Ki 0.01 uM
- ADRA2B (adrenoceptor alpha 2B): IC50 0.026 uM
- ADRA2C (adrenoceptor alpha 2C): Ki 0.0032 uM; IC50 0.00956 uM
- CHRM1 (cholinergic receptor muscarinic 1): Ki 2.8 uM
- CYP2D6 (cytochrome P450 family 2 subfamily D member 6 (gene/pseudogene)): Potency 3.1623 uM; IC50 5.2734 uM; Potency 7.9433 uM
- DRD1 (dopamine receptor D1): Ki 0.14791 uM; IC50 0.479 uM; Ki 0.58 uM
- DRD2 (dopamine receptor D2): Ki 0.0022 uM; Ki 0.00617 uM; Ki 0.0064 uM; IC50 0.02 uM
- DRD3 (dopamine receptor D3): Ki 0.0096 uM; Ki 0.016 uM; Ki 0.01622 uM; IC50 0.024 uM
- DRD4 (dopamine receptor D4): Ki 0.0085 uM
- HRH1 (histamine receptor H1): Ki 0.019 uM; IC50 0.025 uM; Ki 0.033 uM
- HRH2 (histamine receptor H2): IC50 1.483 uM
- HTR1A (5-hydroxytryptamine receptor 1A): Ki 0.21 uM
- HTR1B (5-hydroxytryptamine receptor 1B)
- HTR1D (5-hydroxytryptamine receptor 1D)
- HTR1E (5-hydroxytryptamine receptor 1E)
- HTR1F (5-hydroxytryptamine receptor 1F)
- HTR2A (5-hydroxytryptamine receptor 2A): Ki 0.00029 uM; IC50 0.000346 uM; Ki 0.00039 uM; Ki 0.000501 uM
- HTR2B (5-hydroxytryptamine receptor 2B): IC50 0.023 uM
- HTR2C (5-hydroxytryptamine receptor 2C): Ki 0.00741 uM; Ki 0.01 uM; Ki 0.012 uM; IC50 0.015 uM
- HTR6 (5-hydroxytryptamine receptor 6): Ki 0.224 uM; Ki 2.0 uM
- HTR7 (5-hydroxytryptamine receptor 7): Ki 0.0043 uM
- KCNH2 (potassium voltage-gated channel subfamily H member 2): IC50 0.14791 uM; IC50 0.148 uM; IC50 0.15136 uM; IC50 0.16218 uM
- SLC22A2 (solute carrier family 22 member 2): IC50 11.0 uM
- SLC47A1 (solute carrier family 47 member 1): IC50 1.6 uM
- SLC6A4 (solute carrier family 6 member 4): Ki 1.4 uM
